Phenotype: Narrow internal auditory canal
Species: Homo sapiens
Database: Human Phenotype Ontology gene annotations
Description: Reduction in diameter of the internal auditory canal.
Identifier: HP:0011386
Parent terms: is a Abnormality of the internal auditory canal

Genes with this phenotype in their diseases (14):
- AKT1 (AKT serine/threonine kinase 1): Proteus syndrome (ORPHA:744, occasional)
- ANKH (ANKH inorganic pyrophosphate transport regulator): craniometaphyseal dysplasia, autosomal dominant (OMIM:123000, 1/1)
- CHN1 (chimerin 1): Duane retraction syndrome (ORPHA:233, occasional)
- FGFR2 (fibroblast growth factor receptor 2): Saethre-Chotzen syndrome (ORPHA:794, frequent); Crouzon syndrome (ORPHA:207, occasional)
- FGFR3 (fibroblast growth factor receptor 3): Saethre-Chotzen syndrome (ORPHA:794, frequent)
- MAFB (MAF bZIP transcription factor B): Duane retraction syndrome (ORPHA:233, occasional)
- OTX2 (orthodenticle homeobox 2): Agnathia-holoprosencephaly-situs inversus syndrome (ORPHA:990, very frequent)
- POLR1B (RNA polymerase I subunit B): Treacher-Collins syndrome (ORPHA:861, frequent)
- POLR1C (RNA polymerase I and III subunit C): Treacher-Collins syndrome (ORPHA:861, frequent)
- POLR1D (RNA polymerase I and III subunit D): Treacher-Collins syndrome (ORPHA:861, frequent)
- PRRX1 (paired related homeobox 1): Agnathia-holoprosencephaly-situs inversus syndrome (ORPHA:990, very frequent)
- SALL4 (spalt like transcription factor 4): Duane retraction syndrome (ORPHA:233, occasional)
- TCOF1 (treacle ribosome biogenesis factor 1): Treacher-Collins syndrome (ORPHA:861, frequent)
- TWIST1 (twist family bHLH transcription factor 1): Saethre-Chotzen syndrome (ORPHA:794, frequent)
